# fats

Organism: Homo sapiens
Source: Harmonizome dataset GeneRIF Biological Term Annotations
Set type: biological term
Association: gene-biological term associations from literature-supported statements describing functions of genes
Measurement: association by literature curation

Genes (20):
- FAAH (fatty acid amide hydrolase)
- FAT1 (FAT atypical cadherin 1)
- APOBR (apolipoprotein B receptor)
- LPL (lipoprotein lipase)
- CDKN1A (cyclin dependent kinase inhibitor 1A)
- PPARG (peroxisome proliferator activated receptor gamma)
- ADIPOQ (adiponectin, C1Q and collagen domain containing)
- PNLIPRP2 (pancreatic lipase related protein 2 (gene/pseudogene))
- HDAC1 (histone deacetylase 1)
- C10orf90 (chromosome 10 open reading frame 90)
- CRP (C-reactive protein)
- TFAP2B (transcription factor AP-2 beta)
- FASLG (Fas ligand)
- APOA5 (apolipoprotein A5)
- CD36 (CD36 molecule (CD36 blood group))
- IL6 (interleukin 6)
- CASP9 (caspase 9)
- LIPC (lipase C, hepatic type)
- FABP2 (fatty acid binding protein 2)
- TNF (tumor necrosis factor)
